Metastatic Breast Carcinoma
Homo sapiens, Harmonizome dataset DisGeNET Gene-Disease Associations

Link: https://www.disgenet.org/browser/0/1/0/C4723838
Set type: disease
Association: gene-disease associations curated from genetic association studies
Measurement: genetic association by data aggregation from genome-wide association and other genetic association studies

Genes (58):
- ACTB (actin beta)
- ADAMTS8 (ADAM metallopeptidase with thrombospondin type 1 motif 8)
- BCL2 (BCL2 apoptosis regulator)
- BRCA1 (BRCA1 DNA repair associated)
- BRD4 (bromodomain containing 4)
- BRMS1 (BRMS1 transcriptional repressor and anoikis regulator)
- CAP1 (cyclase associated actin cytoskeleton regulatory protein 1)
- CD200 (CD200 molecule)
- CDKN2A (cyclin dependent kinase inhibitor 2A)
- CKAP4 (cytoskeleton associated protein 4)
- CSF2 (colony stimulating factor 2)
- CYP19A1 (cytochrome P450 family 19 subfamily A member 1)
- ECM1 (extracellular matrix protein 1)
- EGF (epidermal growth factor)
- EPCAM (epithelial cell adhesion molecule)
- ERBB2 (erb-b2 receptor tyrosine kinase 2)
- ERBB3 (erb-b2 receptor tyrosine kinase 3)
- ESR1 (estrogen receptor 1)
- F3 (coagulation factor III, tissue factor)
- FOXP3 (forkhead box P3)
- FTO (FTO alpha-ketoglutarate dependent dioxygenase)
- GATA3 (GATA binding protein 3)
- HACD1 (3-hydroxyacyl-CoA dehydratase 1)
- HPSE (heparanase)
- HSD17B1 (hydroxysteroid 17-beta dehydrogenase 1)
- IGF2 (insulin like growth factor 2)
- IL2 (interleukin 2)
- IL31 (interleukin 31)
- IL4 (interleukin 4)
- KRT1 (keratin 1)
- LEP (leptin)
- LNPEP (leucyl and cystinyl aminopeptidase)
- MAPK14 (mitogen-activated protein kinase 14)
- MMP11 (matrix metallopeptidase 11)
- NLRX1 (NLR family member X1)
- NPNT (nephronectin)
- PAEP (progestagen associated endometrial protein)
- PAX8 (paired box 8)
- PGR (progesterone receptor)
- POMC (proopiomelanocortin)
- PTPN9 (protein tyrosine phosphatase non-receptor type 9)
- PTPRF (protein tyrosine phosphatase receptor type F)
- RHOBTB2 (Rho related BTB domain containing 2)
- RPE65 (retinoid isomerohydrolase RPE65)
- S100A8 (S100 calcium binding protein A8)
- SATB2 (SATB homeobox 2)
- SCGB2A2 (secretoglobin family 2A member 2)
- SERPINB6 (serpin family B member 6)
- SORBS1 (sorbin and SH3 domain containing 1)
- SPP1 (secreted phosphoprotein 1)
- SYP (synaptophysin)
- TACR1 (tachykinin receptor 1)
- TACR2 (tachykinin receptor 2)
- TAT (tyrosine aminotransferase)
- TOP2A (DNA topoisomerase II alpha)
- TP63 (tumor protein p63)
- UGCG (UDP-glucose ceramide glucosyltransferase)
- UVRAG (UV radiation resistance associated)
